Organism: Homo sapiens
Source: Enrichr library Rummagene signatures
Set type: gene sets mined from supplementary tables of open-access papers
Resource: https://rummagene.com/

Labelled up (13):
DHRS4, DHRS4L1, DHRS4L2, DNAJB12, FBXO31, IK, MRGPRX2, MRGPRX3, PCDH15, PIP4K2B, TOMM7, TRPC5, WNT16

Gene set: PMC5354678-oncotarget-08-10531-s007.xlsx-Chea Up PIK3Ca Altered T Test s-Unnamed 13
Study: PMC5354678
